microRNA set: TMEM245
Species: Homo sapiens
Database: miEAA, miRTarBase mature

microRNAs (125):
hsa-miR-4693-3p, hsa-miR-519c-5p, hsa-miR-3692-5p, hsa-miR-20b-5p, hsa-miR-676-5p, hsa-miR-6838-5p, hsa-miR-6801-5p, hsa-miR-424-5p, hsa-miR-376a-3p, hsa-miR-450b-3p, hsa-miR-95-3p, hsa-miR-19b-1-5p, hsa-miR-142-3p, hsa-miR-1302, hsa-miR-6507-5p, hsa-miR-205-3p, hsa-miR-657, hsa-miR-212-5p, hsa-miR-6844, hsa-miR-6832-5p, hsa-miR-6511b-5p, hsa-miR-5589-5p, hsa-miR-5582-3p, hsa-miR-21-5p, hsa-miR-193a-5p,
hsa-miR-513c-3p, hsa-miR-20a-5p, hsa-miR-4662a-5p, hsa-miR-6811-5p, hsa-miR-519a-5p, hsa-miR-4298, hsa-miR-93-5p, hsa-miR-661, hsa-miR-6890-5p, hsa-miR-103b, hsa-miR-340-5p, hsa-miR-3606-3p, hsa-miR-129-5p, hsa-miR-526a-5p, hsa-miR-5187-5p, hsa-miR-518d-5p, hsa-miR-4731-5p, hsa-miR-4280, hsa-miR-646, hsa-miR-17-5p, hsa-miR-222-3p, hsa-miR-5583-5p, hsa-miR-887-5p, hsa-miR-4732-5p, hsa-miR-520g-5p,
hsa-miR-3189-3p, hsa-miR-6728-3p, hsa-miR-557, hsa-miR-187-5p, hsa-miR-186-5p, hsa-miR-3680-3p, hsa-miR-503-5p, hsa-miR-6516-5p, hsa-miR-4691-3p, hsa-miR-497-5p, hsa-miR-15b-5p, hsa-miR-27b-5p, hsa-miR-507, hsa-miR-6512-5p, hsa-miR-3665, hsa-miR-4712-3p, hsa-miR-450b-5p, hsa-miR-513a-3p, hsa-miR-3674, hsa-miR-3122, hsa-miR-6728-5p, hsa-miR-16-5p, hsa-miR-519d-3p, hsa-miR-3157-5p, hsa-miR-769-3p,
hsa-miR-562, hsa-miR-603, hsa-miR-518e-5p, hsa-miR-548az-3p, hsa-miR-195-5p, hsa-miR-6071, hsa-miR-6855-5p, hsa-miR-15a-5p, hsa-miR-520c-5p, hsa-miR-5089-5p, hsa-miR-522-5p, hsa-miR-502-5p, hsa-miR-3913-5p, hsa-miR-873-3p, hsa-miR-361-3p, hsa-miR-19b-2-5p, hsa-miR-19a-5p, hsa-miR-183-5p, hsa-miR-221-3p, hsa-miR-4640-3p, hsa-miR-6513-5p, hsa-miR-548a-3p, hsa-miR-450a-1-3p, hsa-miR-3170, hsa-miR-376b-3p,
hsa-miR-93-3p, hsa-miR-374b-5p, hsa-miR-548f-3p, hsa-miR-7844-5p, hsa-miR-548ar-3p, hsa-miR-4524b-5p, hsa-miR-8485, hsa-miR-9-5p, hsa-miR-523-5p, hsa-miR-600, hsa-miR-6864-3p, hsa-miR-4524a-5p, hsa-miR-106b-5p, hsa-miR-4686, hsa-miR-519b-5p, hsa-miR-518f-5p, hsa-miR-593-3p, hsa-miR-6793-3p, hsa-miR-548e-3p, hsa-miR-3129-3p, hsa-miR-216b-3p, hsa-miR-3672, hsa-miR-374a-5p, hsa-miR-193b-5p, hsa-miR-6798-3p
